# Chagas disease

Organism: Mus musculus
Source: Alliance of Genome Resources disease annotations
Evidence codes: IEA electronic annotation

A trypanosomiasis that is a tropical parasitic disease caused by the flagellate protozoan Trypanosoma cruzi, which is transmitted to humans and other mammals by an insect vector, the blood-sucking assassin bugs of the subfamily Triatominae (family Reduviidae), most commonly species belonging to the Triatoma, Rhodnius, and Panstrongylus genera. The symptoms include fever, fatigue, body aches, headache, rash, loss of appetite, diarrhea, vomiting, swelling of the eyelids and myocarditis.

Associated genes (12):
- Ccl2 (C-C motif chemokine ligand 2): marker via orthology, IEA based on Ccl2 (Rno)
- Ccl3 (C-C motif chemokine ligand 3): marker via orthology, IEA based on Ccl3 (Rno)
- Ccl5 (C-C motif chemokine ligand 5): implicated via orthology, IEA based on Ccl5 (Rno)
- Chrm2 (cholinergic receptor, muscarinic 2, cardiac): implicated via orthology, IEA based on CHRM2 (Hsa)
- F2 (coagulation factor II): marker via orthology, IEA based on F2 (Hsa)
- H2-Eb1 (histocompatibility 2, class II antigen E beta): implicated via orthology, IEA based on HLA-DRB1 (Hsa)
- H2-Eb2 (histocompatibility 2, class II antigen E beta2): implicated via orthology, IEA based on HLA-DRB1 (Hsa)
- Hspa4 (heat shock protein family A (Hsp70) member 4): implicated via orthology, IEA based on HSPA4 (Hsa)
- Ifng (interferon gamma): implicated via orthology, IEA based on Ifng (Rno)
- Prg2 (proteoglycan 2, bone marrow): marker via orthology, IEA based on PRG2 (Hsa)
- Soat1 (sterol O-acyltransferase 1): implicated via orthology, IEA based on SOAT1 (Hsa)
- Vim (vimentin): marker via orthology, IEA based on Vim (Rno); IEA based on VIM (Hsa)

Identifier: DOID:12140
Synonyms: American trypanosomiasis; Chagas' disease with digestive system involvement; Chagas' disease with nervous system involvement; Chagas' disease with other organ involvement; South American trypanosomiasis
Parent terms: is a trypanosomiasis
